Organism: Homo sapiens
Source: miEAA, NPInter mature

microRNAs (18):
- hsa-miR-374a-3p
- hsa-miR-1197
- hsa-miR-182-3p
- hsa-miR-488-3p
- hsa-miR-6884-5p
- hsa-miR-369-3p
- hsa-miR-338-3p
- hsa-miR-374c-5p
- hsa-miR-381-3p
- hsa-miR-300
- hsa-miR-382-5p
- hsa-miR-143-3p
- hsa-miR-7153-5p
- hsa-miR-425-5p
- hsa-miR-374b-3p
- hsa-miR-655-3p
- hsa-miR-216a-3p
- hsa-miR-433-3p

microRNA set: MMS22L
